euchromatin
Homo sapiens, Gene Ontology annotations

A dispersed and relatively uncompacted form of chromatin that is in a transcription-competent conformation.

Identifier: GO:0000791
Synonyms: transcriptionally active chromatin
Parent terms: is a chromatin
Aspect: cellular component
Evidence codes: IBA biological aspect of ancestor; IDA direct assay; IEA electronic annotation; IMP mutant phenotype; ISS sequence or structural similarity

Genes annotated directly (41):
- ANKRD2 (ankyrin repeat domain 2): located in, ISS
- BCAS3 (BCAS3 microtubule associated cell migration factor): located in, IDA PMID:17505058
- CBX3 (chromobox 3): located in, IDA PMID:11124534
- CREB1 (cAMP responsive element binding protein 1): located in, IDA PMID:19861239
- CTNNB1 (catenin beta 1): located in, IDA PMID:22723415; IEA
- ELL (elongation factor for RNA polymerase II): located in, IDA PMID:23932780
- ESR1 (estrogen receptor 1): located in, IDA PMID:17505058
- EXOSC10 (exosome component 10): located in, IMP PMID:20699273
- EXOSC3 (exosome component 3): located in, IMP PMID:20699273
- EXOSC4 (exosome component 4): located in, IMP PMID:20699273
- EXOSC5 (exosome component 5): located in, IMP PMID:20699273
- H1-0 (H1.0 linker histone): located in, IDA PMID:15911621
- H1-1 (H1.1 linker histone, cluster member): is active in, IBA | located in, IDA PMID:15911621
- H1-2 (H1.2 linker histone, cluster member): is active in, IBA | located in, IDA PMID:15911621; IEA
- H1-3 (H1.3 linker histone, cluster member): is active in, IBA | located in, IDA PMID:15911621
- H1-4 (H1.4 linker histone, cluster member): is active in, IBA
- H1-5 (H1.5 linker histone, cluster member): is active in, IBA
- H2AB1 (H2A.B variant histone 1): located in, IDA PMID:22795134; IEA
- H2AB2 (H2A.B variant histone 2): located in, IDA PMID:22795134; IEA
- H2AZ1 (H2A.Z variant histone 1): located in, IDA PMID:19834540; IDA PMID:23637611
- H3-5 (H3.5 histone): located in, IDA PMID:21274551
- ICE1 (interactor of little elongation complex ELL subunit 1): located in, IDA PMID:22195968; IDA PMID:23932780
- ICE2 (interactor of little elongation complex ELL subunit 2): located in, IDA PMID:22195968; IDA PMID:23932780
- JUN (Jun proto-oncogene, AP-1 transcription factor subunit): located in, IDA PMID:19861239
- KMT2E (lysine methyltransferase 2E (inactive)): located in, IDA PMID:23798402
- NR1H4 (nuclear receptor subfamily 1 group H member 4): located in, IDA PMID:21757002
- NSMF (NMDA receptor synaptonuclear signaling and neuronal migration factor): located in, ISS
- PADI2 (peptidyl arginine deiminase 2): located in, IDA PMID:22853951
- PELP1 (proline, glutamate and leucine rich protein 1): located in, IDA PMID:17505058
- PSIP1 (PC4 and SRSF1 interacting protein 1): located in, ISS
- RBMX (RNA binding motif protein X-linked): located in, IDA PMID:21327109
- RUVBL2 (RuvB like AAA ATPase 2): located in, IDA PMID:23637611
- SIRT1 (sirtuin 1): located in, IDA PMID:15469825
- SKIC3 (SKI3 subunit of superkiller complex): located in, IDA PMID:16024656
- SKIC8 (SKI8 subunit of superkiller complex): located in, IDA PMID:16024656
- SP1 (Sp1 transcription factor): is active in, IDA PMID:14701757
- TBP (TATA-box binding protein): located in, IDA PMID:19861239
- TCF3 (transcription factor 3): located in, IDA PMID:10652346
- TRNP1 (TMF1 regulated nuclear protein 1): colocalizes with, ISS; IEA
- UHRF1 (ubiquitin like with PHD and ring finger domains 1): located in, IDA PMID:21777816
- ZC3H8 (zinc finger CCCH-type containing 8): located in, IDA PMID:23932780

Genes annotated directly: located in, IEA (12):
ALKBH1 CBX2 CECR2 HIF1A JAK2 KLF4 POU4F2 RNF2 RRP1B SMARCA4 TRIM24 TRIM28

Genes annotated directly: located in, ISS; IEA (6):
AFF4 CTR9 ID2 MYOD1 SETD5 TCF23
